Organism: Homo sapiens
Source: Human Reference Atlas ASCT+B tables
Organ: allen brain
References: Siletti, Kimberly et al. 2022. "Transcriptomic diversity of cell types across the adult human brain." bioRxiv. https://doi.org/10.1101/2022.10.12.511898; https://doi.org/10.1101/2022.10.12.511898

Gene markers (4):
MOXD1, RP11-63G10.4, RP11-799O21.2, TACR3

Cell type: Amex_156, allen brain
Located in: gray matter of forebrain
